# inner mitochondrial membrane organization (GO:0007007)

Organism: Caenorhabditis elegans
Source: WormEnrichr library GO Biological Process 2018
Set type: genes annotated to a Gene Ontology biological process

Genes (14):
W04C9.2, immt-1, ymel-1, acl-3, Y94A7B.11, spg-7, R04F11.5, tin-13, tin-10, dnj-9, immt-2, romo-1, C47G2.3, tin-9.1
